Cell type: CD8+ Liver-Resident Memory T cell, liver
Species: Homo sapiens
Database: Human Reference Atlas ASCT+B tables
Located in: hepatic Lobule
Organ: liver

Protein markers (6):
- CXCR6 (C-X-C motif chemokine receptor 6)
- CCR7 (C-C motif chemokine receptor 7)
- SELL (selectin L)
- KLF2 (KLF transcription factor 2)
- S1PR1 (sphingosine-1-phosphate receptor 1)
- CXCR3 (C-X-C motif chemokine receptor 3)
